Disease: Spastic ataxia 11, autosomal dominant
Species: Homo sapiens
Database: Rat Genome Database disease ontology annotations
Description: A progressive neurologic disorder characterized by gait disturbances due to ataxia and spasticity of the lower limbs, caused by heterozygous mutation in the TUBA4A gene on chromosome 2q35.
Identifier: DOID:9009349
Synonyms: SPAX11
Parent terms: is a spastic ataxia
Evidence codes: IAGP association of genotype and phenotype

Genes annotated directly (1):
- TUBA4A (tubulin alpha 4a): IAGP from ClinVar; IAGP from OMIM
